Organism: Homo sapiens
Source: Harmonizome dataset PFOCR Pathway Figure Associations 2024
Set type: pathway
Association: protein-pathway associations extracted from figures in published literature
Measurement: association by literature curation

Genes (8):
- C3 (complement C3)
- CD28 (CD28 molecule)
- CD48 (CD48 molecule)
- HLA-E (major histocompatibility complex, class I, E)
- MICA (MHC class I polypeptide-related sequence A)
- PAK1 (p21 (RAC1) activated kinase 1)
- RAC1 (Rac family small GTPase 1)
- VAV1 (vav guanine nucleotide exchange factor 1)

Set: PMC1851054__F6
SFK-dependent PI3K-ERK2 and phospholipase CG-JNK1 pathways (Pathway Figure Optical Character Recognition, )
Study: PMC1851054
Link: https://pfocr.wikipathways.org/figures/PMC1851054__F6.html
